Disease: complex cortical dysplasia with other brain malformations 6
Species: Rattus norvegicus
Database: Rat Genome Database disease ontology annotations
Description: A complex cortical dysplasia with other brain malformations that has material basis in autosomal dominant inheritance of heterozygous mutation in the tubulin beta class I (TUBB) gene on chromosome 6p21.
Identifier: DOID:0090136
Synonyms: CDCBM6
Parent terms: is a autosomal dominant disease; is a complex cortical dysplasia with other brain malformations
Evidence codes: ISO sequence orthology

Genes annotated directly (1):
- Tubb5 (tubulin, beta 5 class I): ISO from OMIM; ISO from ClinVar PMID:23246003
